GO term: motor learning
Species: Mus musculus
Database: Gene Ontology annotations
Description: Any process in which an organism acquires a novel neuromuscular action or movement as the result of experience.
Identifier: GO:0061743
Parent terms: is a learning
Aspect: biological process
Evidence codes: IDA direct assay; IGI genetic interaction; IMP mutant phenotype; ISO sequence orthology

Genes annotated directly (10):
- En1 (engrailed 1): involved in, IMP PMID:17267560
- Clstn3 (calsyntenin 3): involved in, IMP PMID:35420982
- Adgrb3 (adhesion G protein-coupled receptor B3): acts upstream of or within, IGI with C1ql1 PMID:25611509
- Dkk1 (dickkopf WNT signaling pathway inhibitor 1): involved in, IDA PMID:25318560
- C1ql1 (complement component 1, q subcomponent-like 1): acts upstream of or within, IGI with Adgrb3 PMID:25611509
- Git1 (GIT ArfGAP 1): involved in, IMP PMID:25792865
- Ccdc134 (coiled-coil domain containing 134): acts upstream of or within, IMP PMID:34382738
- Ube3a (ubiquitin protein ligase E3A): involved in, ISO
- Taco1 (translational activator of mitochondrially encoded cytochrome c oxidase I): acts upstream of or within, IMP PMID:27319982
- Gpr88 (G-protein coupled receptor 88): involved in, IMP PMID:26188600
